TG(18:2(9Z,12Z)/24:1(15Z)/20:4(5Z,8Z,11Z,14Z))
Homo sapiens, Harmonizome dataset HMDB Metabolites of Enzymes

Link: http://www.hmdb.ca/metabolites/HMDB52610
Set type: metabolite
Association: protein-metabolite associations by manual literature curation
Measurement: association by literature curation

Genes (34):
- APOA1 (apolipoprotein A1)
- APOA4 (apolipoprotein A4)
- APOA5 (apolipoprotein A5)
- APOB (apolipoprotein B)
- APOC3 (apolipoprotein C3)
- APOE (apolipoprotein E)
- CD36 (CD36 molecule (CD36 blood group))
- CEL (carboxyl ester lipase)
- CES1 (carboxylesterase 1)
- CETP (cholesteryl ester transfer protein)
- CPT1A (carnitine palmitoyltransferase 1A)
- CPT1B (carnitine palmitoyltransferase 1B)
- CPT2 (carnitine palmitoyltransferase 2)
- DGAT1 (diacylglycerol O-acyltransferase 1)
- DGAT2 (diacylglycerol O-acyltransferase 2)
- LIPA (lipase A, lysosomal acid type)
- LIPC (lipase C, hepatic type)
- LIPE (lipase E, hormone sensitive type)
- LIPF (lipase F, gastric type)
- LIPG (lipase G, endothelial type)
- LPL (lipoprotein lipase)
- MGLL (monoglyceride lipase)
- MOGAT1 (monoacylglycerol O-acyltransferase 1)
- MOGAT2 (monoacylglycerol O-acyltransferase 2)
- MOGAT3 (monoacylglycerol O-acyltransferase 3)
- MTTP (microsomal triglyceride transfer protein)
- P4HB (prolyl 4-hydroxylase subunit beta)
- PLB1 (phospholipase B1)
- PNLIP (pancreatic lipase)
- PNLIPRP1 (pancreatic lipase related protein 1)
- PNLIPRP2 (pancreatic lipase related protein 2 (gene/pseudogene))
- PNPLA3 (patatin like domain 3, 1-acylglycerol-3-phosphate O-acyltransferase)
- PNPLA4 (patatin like domain 4, phospholipase and triacylglycerol lipase)
- SLC27A1 (solute carrier family 27 member 1)
